BRCA1-BARD1 complex
Homo sapiens, miEAA, miRPathDB GO Cellular component mature

microRNAs (2):
hsa-miR-193b-3p, hsa-miR-215-5p
